22RV1
Homo sapiens, Harmonizome dataset Sanger Dependency Map Cancer Cell Line Proteomics

cell line derived from Prostate Carcinoma Tumour (Cell Model Passports, SIDM00499)

Link: https://cellmodelpassports.sanger.ac.uk/passports/SIDM00499
Set type: cell line
Association: gene-cell line associations by differential expression of genes across cell lines
Measurement: protein expression by mass spectrometry

Higher abundance (95):
- ACADS (acyl-CoA dehydrogenase short chain)
- ACBD5 (acyl-CoA binding domain containing 5)
- AKAP9 (A-kinase anchoring protein 9)
- ALDH3A2 (aldehyde dehydrogenase 3 family member A2)
- ALDH6A1 (aldehyde dehydrogenase 6 family member A1)
- ALDH9A1 (aldehyde dehydrogenase 9 family member A1)
- AP1B1 (adaptor related protein complex 1 subunit beta 1)
- ARFIP2 (ARF interacting protein 2)
- ASB9 (ankyrin repeat and SOCS box containing 9)
- ATPAF1 (ATP synthase mitochondrial F1 complex assembly factor 1)
- C1orf116 (chromosome 1 open reading frame 116)
- C1orf35 (chromosome 1 open reading frame 35)
- C8orf82 (chromosome 8 open reading frame 82)
- CCDC167 (coiled-coil domain containing 167)
- CHD6 (chromodomain helicase DNA binding protein 6)
- CHPT1 (choline phosphotransferase 1)
- CLPB (ClpB family mitochondrial disaggregase)
- CLPP (caseinolytic mitochondrial matrix peptidase proteolytic subunit)
- CLU (clusterin)
- CMC2 (C-X9-C motif containing 2)
- CMTM4 (CKLF like MARVEL transmembrane domain containing 4)
- CNNM3 (cyclin and CBS domain divalent metal cation transport mediator 3)
- COA3 (cytochrome c oxidase assembly factor 3)
- COMT (catechol-O-methyltransferase)
- COMTD1 (catechol-O-methyltransferase domain containing 1)
- CRELD2 (CRELD disulfide isomerase 2)
- CS (citrate synthase)
- DCXR (dicarbonyl and L-xylulose reductase)
- DECR2 (2,4-dienoyl-CoA reductase 2)
- DHRS4 (dehydrogenase/reductase 4)
- DNAAF5 (dynein axonemal assembly factor 5)
- DNM1P26 (dynamin 1 pseudogene 26)
- DPP7 (dipeptidyl peptidase 7)
- ECH1 (enoyl-CoA hydratase 1)
- ECHS1 (enoyl-CoA hydratase, short chain 1)
- ECI2 (enoyl-CoA delta isomerase 2)
- EIF4ENIF1 (eukaryotic translation initiation factor 4E nuclear import factor 1)
- ENGASE (endo-beta-N-acetylglucosaminidase)
- EPHA2 (EPH receptor A2)
- EPHX2 (epoxide hydrolase 2)
- ETFDH (electron transfer flavoprotein dehydrogenase)
- FH (fumarate hydratase)
- FIS1 (fission, mitochondrial 1)
- FKBP5 (FKBP prolyl isomerase 5)
- FOXRED1 (FAD dependent oxidoreductase domain containing 1)
- GMPPB (GDP-mannose pyrophosphorylase B)
- GSR (glutathione-disulfide reductase)
- HAX1 (HCLS1 associated protein X-1)
- HEBP2 (heme binding protein 2)
- HGFAC (HGF activator)
- HSPB6 (heat shock protein family B (small) member 6)
- IDH1 (isocitrate dehydrogenase (NADP(+)) 1)
- ISOC2 (isochorismatase domain containing 2)
- KLC2 (kinesin light chain 2)
- LYRM7 (LYR motif containing 7)
- MANF (mesencephalic astrocyte derived neurotrophic factor)
- MCCC2 (methylcrotonyl-CoA carboxylase subunit 2)
- MDC1 (mediator of DNA damage checkpoint 1)
- MIA2 (MIA SH3 domain ER export factor 2)
- MIA3 (MIA SH3 domain ER export factor 3)
- MMAA (metabolism of cobalamin associated A)
- MMAB (metabolism of cobalamin associated B)
- MTNAP1 (mitochondrial nucleoid associated protein 1)
- NAA38 (N-alpha-acetyltransferase 38, NatC auxiliary subunit)
- NAPA (NSF attachment protein alpha)
- PARP4 (poly(ADP-ribose) polymerase family member 4)
- PATL1 (PAT1 homolog 1, processing body mRNA decay factor)
- PDE4DIP (phosphodiesterase 4D interacting protein)
- PET100 (PET100 cytochrome c oxidase chaperone)
- PEX3 (peroxisomal biogenesis factor 3)
- PHKA2 (phosphorylase kinase regulatory subunit alpha 2)
- PLCH1 (phospholipase C eta 1)
- PPA2 (inorganic pyrophosphatase 2)
- PPP3CA (protein phosphatase 3 catalytic subunit alpha)
- PPP3CC (protein phosphatase 3 catalytic subunit gamma)
- PRADC1 (protease associated domain containing 1)
- PURB (purine rich element binding protein B)
- RAB5B (RAB5B, member RAS oncogene family)
- RNF170 (ring finger protein 170)
- SEC16A (SEC16 homolog A, endoplasmic reticulum export factor)
- SENP1 (SUMO specific peptidase 1)
- SHMT2 (serine hydroxymethyltransferase 2)
- SLC12A2 (solute carrier family 12 member 2)
- SLC4A2 (solute carrier family 4 member 2)
- STUB1 (STIP1 homology and U-box containing protein 1)
- SUOX (sulfite oxidase)
- TAF10 (TATA-box binding protein associated factor 10)
- TECPR2 (tectonin beta-propeller repeat containing 2)
- TEX264 (testis expressed 264, ER-phagy receptor)
- TMEM192 (transmembrane protein 192)
- TRPM4 (transient receptor potential cation channel subfamily M member 4)
- TSFM (Ts translation elongation factor, mitochondrial)
- TXNRD2 (thioredoxin reductase 2)
- VGF (VGF nerve growth factor inducible)
- ZBTB10 (zinc finger and BTB domain containing 10)

Lower abundance (98):
- OPA1 (OPA1 mitochondrial dynamin like GTPase)
- RNA5SP422 (RNA, 5S ribosomal pseudogene 422)
- MSRA (methionine sulfoxide reductase A)
- FKBP9 (FKBP prolyl isomerase 9)
- SEH1L (SEH1 like nucleoporin)
- HPS6 (HPS6 biogenesis of lysosomal organelles complex 2 subunit 3)
- THBS1 (thrombospondin 1)
- CFAP70 (cilia and flagella associated protein 70)
- PDP1 (pyruvate dehydrogenase phosphatase catalytic subunit 1)
- CARM1 (coactivator associated arginine methyltransferase 1)
- COMMD8 (COMM domain containing 8)
- ITCH (itchy E3 ubiquitin protein ligase)
- SPAG5 (sperm associated antigen 5)
- FSCN1 (fascin actin-bundling protein 1)
- PHYHIPL (phytanoyl-CoA 2-hydroxylase interacting protein like)
- WSCD1 (WSC domain sialate O sulfotransferase 1)
- ALDH1A2 (aldehyde dehydrogenase 1 family member A2)
- MPP2 (MAGUK p55 scaffold protein 2)
- CSF3 (colony stimulating factor 3)
- PPDPF (pancreatic progenitor cell differentiation and proliferation factor)
- KRT10 (keratin 10)
- PLEKHG3 (pleckstrin homology and RhoGEF domain containing G3)
- AKR1B1 (aldo-keto reductase family 1 member B)
- UBP1 (upstream binding protein 1)
- RAD50 (RAD50 double strand break repair protein)
- CPLX2 (complexin 2)
- ZNF687 (zinc finger protein 687)
- ARL8A (ARF like GTPase 8A)
- PET117 (PET117 cytochrome c oxidase chaperone)
- QKI (QKI, KH domain containing RNA binding)
- ANXA2 (annexin A2)
- PRKD2 (protein kinase D2)
- SFT2D2 (SFT2 domain containing 2)
- AGPS (alkylglycerone phosphate synthase)
- YPEL5 (yippee like 5)
- MCDR3 (macular dystrophy, retinal 3)
- FAM20C (FAM20C golgi associated secretory pathway kinase)
- MAP7D1 (MAP7 domain containing 1)
- SLC38A1 (solute carrier family 38 member 1)
- TTYH3 (tweety family member 3)
- HLA-A (major histocompatibility complex, class I, A)
- TMLHE (trimethyllysine hydroxylase, epsilon)
- ATXN3 (ataxin 3)
- QRSL1 (glutaminyl-tRNA amidotransferase subunit QRSL1)
- KRT73 (keratin 73)
- PTK2 (protein tyrosine kinase 2)
- MSN (moesin)
- COTL1 (coactosin like F-actin binding protein 1)
- DICER1 (dicer 1, ribonuclease III)
- FLNC (filamin C)
- NT5E (5'-nucleotidase ecto)
- RANBP9 (RAN binding protein 9)
- S100A10 (S100 calcium binding protein A10)
- PTPRS (protein tyrosine phosphatase receptor type S)
- WFS1 (wolframin ER transmembrane glycoprotein)
- TNFRSF10A (TNF receptor superfamily member 10a)
- HOXC10 (homeobox C10)
- ADAM17 (ADAM metallopeptidase domain 17)
- PI4KA (phosphatidylinositol 4-kinase alpha)
- ARHGEF2 (Rho/Rac guanine nucleotide exchange factor 2)
- NRBF2 (nuclear receptor binding factor 2)
- LOC105371242
- HNRNPA3 (heterogeneous nuclear ribonucleoprotein A3)
- ZNF740 (zinc finger protein 740)
- PLP2 (proteolipid protein 2)
- VEZF1 (vascular endothelial zinc finger 1)
- TDRD5 (tudor domain containing 5)
- RAB34 (RAB34, member RAS oncogene family)
- TAP1 (transporter 1, ATP binding cassette subfamily B member)
- EMC3 (ER membrane protein complex subunit 3)
- DMTN (dematin actin binding protein)
- DDB2 (damage specific DNA binding protein 2)
- RTN4 (reticulon 4)
- RBPMS2 (RNA binding protein, mRNA processing factor 2)
- TRIT1 (tRNA isopentenyltransferase 1)
- TMC4 (transmembrane channel like 4)
- TRMT2B (tRNA methyltransferase 2B)
- HLA-C (major histocompatibility complex, class I, C)
- SDHAF2 (succinate dehydrogenase complex assembly factor 2)
- ZGPAT (zinc finger CCCH-type and G-patch domain containing)
- VAMP4 (vesicle associated membrane protein 4)
- GDPD1 (glycerophosphodiester phosphodiesterase domain containing 1)
- ZNF280C (zinc finger protein 280C)
- MEX3C (mex-3 RNA binding family member C)
- MAP3K20 (mitogen-activated protein kinase kinase kinase 20)
- P3H1 (prolyl 3-hydroxylase 1)
- C2CD2 (C2 calcium dependent domain containing 2)
- PRPS2 (phosphoribosyl pyrophosphate synthetase 2)
- CCDC50 (coiled-coil domain containing 50)
- ACAA2 (acetyl-CoA acyltransferase 2)
- KDM5B (lysine demethylase 5B)
- CHTF18 (chromosome transmission fidelity factor 18)
- EHD1 (EH domain containing 1)
- TBC1D13 (TBC1 domain family member 13)
- PAPSS2 (3'-phosphoadenosine 5'-phosphosulfate synthase 2)
- MED25 (mediator complex subunit 25)
- CACNA2D2 (calcium voltage-gated channel auxiliary subunit alpha2delta 2)
- EPB41L5 (erythrocyte membrane protein band 4.1 like 5)
